Organism: Homo sapiens
Source: Orphanet rare diseases and associated genes

Associated genes (1):
- BPNT2 (3'(2'), 5'-bisphosphate nucleotidase 2): disease-causing germline mutation(s), PMID:21549340

Disease: Chondrodysplasia with joint dislocations, gPAPP type
A rare, genetic, primary bone dysplasia characterized by prenatal onset of disproportionate short stature, shortening of the limbs, congenital joint dislocations, micrognathia, posterior cleft palate, brachydactyly, short metacarpals and irregular size of the metacarpal epiphyses, supernumerary carpal ossification centers and dysmorphic facial features. In addition, hearing impairment and mild psychomotor delay have also been reported.
Identifier: ORPHA:280586
Parent terms: is a Primary bone dysplasia with multiple joint dislocations
